Organism: Macaca mulatta
Source: Gene Ontology annotations
Aspect: biological process
Evidence codes: IBA biological aspect of ancestor; IEA electronic annotation

Genes annotated directly (1):
- HPRT1: involved in, IEA; IBA

Further genes annotated to more specific terms (2):
- PRPS1 (phosphoribosyl pyrophosphate synthetase 1)
- XDH (xanthine dehydrogenase)

GO term: hypoxanthine metabolic process
The chemical reactions and pathways involving hypoxanthine, 6-hydroxy purine, an intermediate in the degradation of adenylate. Its ribonucleoside is known as inosine and its ribonucleotide as inosinate.
Identifier: GO:0046100
Synonyms: hypoxanthine metabolism
Parent terms: is a purine nucleobase metabolic process
Child terms with annotated genes: hypoxanthine catabolic process (1); hypoxanthine biosynthetic process (2)
